Organism: Homo sapiens
Source: miEAA, miRTarBase mature

microRNAs (22):
- hsa-miR-1292-5p
- hsa-miR-132-3p
- hsa-miR-1470
- hsa-miR-2114-5p
- hsa-miR-212-3p
- hsa-miR-3199
- hsa-miR-365a-5p
- hsa-miR-365b-5p
- hsa-miR-3667-3p
- hsa-miR-4471
- hsa-miR-450a-1-3p
- hsa-miR-4667-3p
- hsa-miR-574-5p
- hsa-miR-635
- hsa-miR-6734-3p
- hsa-miR-6774-5p
- hsa-miR-6818-5p
- hsa-miR-6867-5p
- hsa-miR-7977
- hsa-miR-8052
- hsa-miR-8059
- hsa-miR-892a

microRNA set: APBA1
